antibody
Homo sapiens, Harmonizome dataset GeneRIF Biological Term Annotations

An antibody function (or antigen binding function) is an infection-fighting protein molecule in blood or secretory fluids that tags, neutralizes, and helps destroy pathogenic microorganisms such as bacteria, viruses and toxins. (Experimental Factor Ontology, EFO_0000264)

Set type: biological term
Association: gene-biological term associations from literature-supported statements describing functions of genes
Measurement: association by literature curation

Genes (526):
ABCA1, ABCA3, ABCB1, ABCG2, ABO, ACE, ACE2, ACTA1, ACTN4, ADIPOQ, AGTRAP, AICDA, ALCAM, ALK, ALPL, AMHR2, ANGPT1, ANGPT2, ANGPTL3, ANKRD30A, ANLN, ANO1, ANXA5, APEX1, APOH,
APP, AQP4, ARPC3, ARSA, ATP2A3, ATRX, AURKA, B2M, B3GALNT1, BACE1, BANK1, BCAM, BCL6, BECN1, BIRC5, BMI1, BMPR1A, BRAF, BRCA1, BSG, BST2, BTK, C1QBP, C3, C4B,
C9, CA2, CACNA1S, CALB2, CALR, CASP14, CATSPER1, CCL2, CCN1, CCN2, CCNB1, CCND1, CCR10, CCR4, CCR5, CCR7, CCR9, CD14, CD163, CD19, CD200, CD209, CD22, CD24, CD274,
CD28, CD33, CD34, CD36, CD3D, CD3E, CD3G, CD4, CD40, CD40LG, CD44, CD46, CD47, CD55, CD6, CD69, CD70, CD72, CD81, CD99, CDCP1, CDH13, CDK1, CDKN2A, CDX2,
CEACAM1, CEL, CFLAR, CFTR, CGB3, CHRM3, CIITA, CLDN18, CLEC16A, CLEC5A, CLEC7A, CLECL1, CLU, CNR2, COL11A1, COL4A3, CORO1A, CR2, CRLS1, CRP, CSF1R, CSNK2A1, CSPG4, CST3, CTAG1B,
CTLA4, CTNNB1, CXCL12, CXCL8, CXCR4, CXCR5, CYBB, CYP19A1, CYP2D6, CYP2J2, DEFB4A, DKK1, DLL1, DLL4, DOCK8, DPP4, DPYSL5, DSG1, DSG3, DYSF, EED, EFNB2, EGFR, EIF2S1, ENG,
ENO1, EPOR, ERBB2, ERBB3, ERBB4, ERO1A, ESR1, EXOSC10, F11, F2, F2R, F8, F9, FAS, FASLG, FCAR, FCER2, FCGR1A, FCGR2A, FCGR2B, FCGR3A, FCGR3B, FCGRT, FCMR, FGFR1,
FGFR3, FIZ1, FKBP1A, FLNA, FN1, FOXE1, FOXP3, FTH1, FUCA1, FZD2, GAD2, GDNF, GFRA2, GIPR, GLA, GLB1, GLRX3, GP1BA, GP2, GP6, GPC3, GREB1, GZMB, H1-10, HADHAP1,
HARS1, HBEGF, HIF1A, HLA-A, HLA-B, HLA-DPB1, HLA-DQB1, HLA-DRB1, HLA-DRB4, HLA-E, HMGB1, HMMR, HNRNPC, HOOK3, HRAS, HSPA1A, HSPA4, HSPA5, HSPA8, HSPD1, HTT, ICAM1, IDH1, IFNA2, IFNG,
IGES, IGF1, IGF1R, IGFBP2, IGFBP3, IGH, IGHG2, IGK, IGL, IHH, IKBKG, IL10, IL11, IL13, IL16, IL17A, IL17RA, IL21, IL23A, IL25, IL2RA, IL2RB, IL2RG, IL33R, IL37,
IL4, IL4R, IL5, IL6, IL6R, IL6ST, IL9R, INHA, INHBB, IRAK4, ITGA1, ITGA2, ITGA5, ITGAV, ITGAX, ITGB1, ITGB2, ITGB3, ITGB4, ITGB5, ITGB7, IZUMO1, JAG1, JAK3, JCHAIN,
JUN, KCNH2, KDR, KIR2DL3, KIR3DL1, KIR3DL2, KIT, KLK3, KLRK1, KRAS, KRT20, KRT7, KRT8, KRTAP24-1, L1CAM, LAMA5, LAMC2, LAMP2, LCN2, LCP1, LEP, LEPR, LILRA6, LILRB3, LMO2,
LOXL2, LRP2, LTF, M6PR, MAN2C1, MAPK1, MAPK3, MAPT, MARCO, MBL2, MCAM, MCHR1, MET, MGAT5B, MICA, MIR122, MKI67, MLANA, MMP13, MMP14, MMP2, MMP9, MOG, MORC3, MPO,
MS4A1, MSH6, MSLN, MTCH1, MTHFR, MUC1, MUC16, MUC2, MUC5AC, MUSK, MYCN, MYD88, MYH10, MYH9, NELFB, NEWENTRY, NFASC, NFKB1, NOD1, NOD2, NOS3, NOTCH1, NOTCH3, NOVA1, NUCLEOLIN,
NUP88, OCLN, OLR1, PADI4, PAFAH1B1, PAPPA, PARK7, PARP1, PAX2, PBK, PCBP2, PDCD1, PDGFRA, PDGFRB, PDPN, PDZK1, PF4, PFKP, PGR, PHB1, PHLDA1, PHRF1, PIK3CG, PLA2G5, PLA2R1,
PLAC1, PLAU, PLAUR, PMEL, PMS2, PNPLA2, POMT1, POSTN, POU1F1, PRKCQ, PRM2, PRNP, PROCR, PROM1, PROS1, PRSS8, PRTN3, PTAFR, PTGS2, PTHLH, PTK2, PTN, PTPN22, PTPRC, RAC1,
RALBP1, RASGRP3, RB1CC1, RBFOX3, RBM5, REN, RET, RIGI, RMRP, RPL19, RPSA, RRP9, RTN4, RUVBL1, RUVBL2, S100A12, S100A8, S100A9, S1PR1, SAA1, SAE1, SART3, SCARB1, SCFV, SCN5A,
SCTR, SERPINE1, SFTPD, SH2D1A, SH3GL1, SHH, SIRPA, SIRT3, SLAMF1, SLC22A4, SLC34A2, SLC38A3, SLC4A2, SLC7A5, SMARCA4, SMARCD3, SMN1, SMN2, SMUG1, SNCA, SOD1, SOX11, SOX2, SPAG8, SPI1,
SPP1, SSTR2, ST14, ST6GALNAC4, STAB2, STAT1, STAT3, STAT4, STAT6, STC1, STIM1, STX4, SUMO1, TAP2, TARDBP, TCF7L2, TG, TGFB1, TGFBI, TGM2, TGM3, TH, THBS1, TIMP1, TIMP2,
TLR2, TLR3, TLR4, TLR6, TLR7, TLR8, TLR9, TNF, TNFAIP3, TNFRSF10B, TNFRSF11B, TNFRSF13B, TNFRSF13C, TNFRSF1A, TNFRSF21, TNFRSF9, TNFSF11, TNFSF13, TNFSF13B, TOP2A, TP53, TP63, TPO, TRD, TREML1,
TRG, TRIB2, TRIM21, TRIM5, TSC2, TSHR, TTN, TTR, TXLNA, TYROBP, UBA2, UGT2B7, UPK2, VCAM1, VDAC1, VEGFA, VEGFB, VIM, VTCN1, VWF, WDR1, WNT1, WNT5A, XBP1, XIAP,
ZAP70
